MRS2 (Saccharomyces cerevisiae): relations recorded in curated interaction databases

MRS2 interacts with CCR4 (BioGRID) [PMID 29158339]; SGM1 (BioGRID) [PMID 22875988]; SSA1 (IntAct) [PMID 19536198].